Organism: Homo sapiens
Source: Enrichr library Rare Diseases GeneRIF ARCHS4 Predictions
Set type: genes associated with a disease
Resource: https://www.ncbi.nlm.nih.gov/gene/about-generif

Genes (200):
ACOD1, ACSL1, ADAM8, ADGRE2, ADORA2A, AMPD3, AP5B1, APOBR, AQP9, ARAP1, ARHGAP31, ARRB2, BCL2A1, BCL3, C1QC, C3AR1, C5AR1, CASP5, CCL3L3, CCR1, CCR5, CCRL2, CD14, CD163, CD274,
CD4, CD40, CD53, CD68, CEBPB, CH507-9B2.1, CHST11, CLEC4E, CMPK2, CTSS, CTSZ, CXCL16, CXCL3, CXCL8, CYTH1, CYTH4, DHX58, DRAM1, DUSP5, EFHD2, EHBP1L1, EHD1, ELF4, ELL, EMILIN2,
FCER1G, FCGRT, FGR, FMNL1, FOSL2, FTL, GBP1, GBP2, GMIP, GPR132, GPR84, GRAMD1A, GRN, HCAR2, HCK, HCLS1, HELZ2, HLA-A, HLA-B, HLA-E, ICAM1, IER3, IFI30, IFIH1, IFIT3,
IFNGR2, IL10, IL10RA, IL15RA, IL1B, IL1RN, IL27, IRAK2, IRF1, IRF5, IRF7, ISG20, ITGAX, KDM6B, LACTB, LAPTM5, LCP1, LCP2, LGALS9, LILRA3, LILRA6, LILRB1, LILRB2, LILRB3, LILRB4,
LITAF, LYN, MAN2B1, MAP2K3, MAPKAPK2, METRNL, MGAT1, MMP19, MOB3C, MSC, MX2, MYO1G, MYO9B, NCF1, NCF1C, NCF2, NFKB1, NFKB2, NFKBIE, NINJ1, NIPAL4, NOD2, NPL, OAS2, OASL,
OGFR, OSCAR, PARP10, PARP12, PARP14, PFKFB3, PIK3AP1, PIK3R5, PILRA, PIM3, PLAUR, PLEK, PLEKHO1, PLEKHO2, PML, PPP1R18, PRKCD, PSAP, PTAFR, PTGS2, PTPN1, RAB7B, RAPGEF1, RASSF5, RELB,
RHBDF2, RHOG, RNF19B, RPS6KA1, SBNO2, SECTM1, SERPINB2, SIGLEC1, SIGLEC9, SIRPA, SLAMF1, SLAMF7, SLC15A3, SLC2A6, SLC43A2, SOCS1, SOCS3, SOD2, SPHK1, SPI1, SQOR, SRC, STAT5A, STK40, STX11,
SUSD6, TAP1, TCIRG1, THEMIS2, TICAM1, TLR2, TLR4, TLR8, TMEM127, TNF, TNFAIP2, TNFAIP8, TNFRSF14, TNFRSF1B, TNIP1, TOM1, TRAF1, TRIM25, TYMP, TYROBP, UNC93B1, VASP, VAV1, ZC3H12A, ZNFX1

Set: Smallpox
